Organism: Caenorhabditis elegans
Source: WormEnrichr library Coexpression Predicted GO Biological Process 2018
Set type: genes predicted for the term from their co-expression with genes already linked to it

Genes (135):
- aka-1 (FYVE-type domain-containing protein)
- ani-1 (Anillin-like protein 1)
- ani-2 (Anillin-like protein 2)
- apc-1 (Anaphase-promoting complex subunit 1)
- apr-1 (Adenomatous polyposis coli protein;Adenomatous polyposis coli protein-related protein 1)
- ari-1.4 (Ariadne domain-containing protein;RBR-type E3 ubiquitin transferase)
- aspm-1 (Calponin-homology (CH) domain-containing protein)
- athp-2 (Bromodomain adjacent to zinc finger domain protein 1A)
- ced-3 (Cell death protein 3 subunit p17)
- cid-1 (4Fe-4S ferredoxin-type domain-containing protein)
- cku-70 (Ku domain-containing protein)
- clk-2 (Telomere length regulation protein clk-2)
- coh-4 (Rad21/Rec8-like protein C-terminal eukaryotic domain-containing protein)
- cpb-3 (Cytoplasmic polyadenylation element-binding protein 3)
- crml-1 (CARMIL pleckstrin homology domain-containing protein)
- czw-1 (Centromere/kinetochore protein zw10 homolog)
- dna-2 (DNA replication ATP-dependent helicase/nuclease DNA2)
- dog-1 (Helicase ATP-binding domain-containing protein)
- drp-1 (Dynamin-1-like protein drp-1)
- dsh-2 (DiSHevelled related)
- ect-2 (Protein ECT2)
- ergo-1 (Piwi domain-containing protein;Piwi-like protein ergo-1)
- eri-1 (3'-5' exonuclease eri-1)
- F25G6.9 (Signal recognition particle 14 kDa protein)
- F26F2.7 (Protein TAPT1 homolog)
- F40F8.11 (NADAR domain-containing protein)
- gla-3 (C3H1-type domain-containing protein)
- gld-3 (Defective in germ line development protein 3)
- glp-1 (glp-1/Notch intracellular domain)
- gon-14 (HAT C-terminal dimerization domain-containing protein)
- gon-4 (GON-4-like protein)
- hcp-1 (HoloCentric chromosome binding Protein)
- hcp-2 (HoloCentric chromosome binding Protein)
- hcp-4 (HoloCentric chromosome binding Protein)
- him-1 (Structural maintenance of chromosomes protein 1)
- him-17 (High Incidence of Males (increased X chromosome loss))
- hira-1 (Protein HIRA;Protein HIRA-like C-terminal domain-containing protein)
- hrde-1 (Argonaute protein hrde-1)
- hsr-9 (Protein hsr-9)
- htp-3 (HORMA domain-containing protein)
- icp-1 (Inner centromere protein ARK-binding domain-containing protein)
- ifet-1 (Translational repressor ifet-1)
- ima-1 (Importin subunit alpha-1)
- ima-2 (Importin subunit alpha-2)
- imb-2 (Importin N-terminal domain-containing protein)
- imb-3 (Importin N-terminal domain-containing protein)
- immt-2 (MICOS complex subunit MIC60-2)
- ints-2 (INTegrator complex Subunit homolog)
- isw-1 (Chromatin-remodeling complex ATPase chain isw-1)
- K12D12.5 (RNase H domain-containing protein)
- kin-18 (Serine/threonine-protein kinase SULU)
- klp-19 (Kinesin-like protein klp-19)
- lex-1 (Tat-binding homolog 7)
- mcm-10 (Protein MCM10 homolog)
- mcm-4 (DNA replication licensing factor mcm-4)
- mcm-7 (DNA replication licensing factor MCM7)
- meg-2 (Protein meg-2)
- meg-3 (uncharacterized protein)
- meg-4 (J domain-containing protein)
- mel-28 (Protein mel-28)
- mes-1 (Protein mes-1)
- mes-4 (Histone-lysine N-methyltransferase mes-4)
- mex-1 (C3H1-type domain-containing protein)
- mex-5 (Zinc finger protein mex-5)
- mre-11 (Double-strand break repair protein mre-11)
- msh-2 (DNA mismatch repair proteins mutS family domain-containing protein)
- msh-6 (DNA mismatch repair protein)
- mut-7 (Exonuclease mut-7)
- nasp-2 (Tetratricopeptide SHNi-TPR domain-containing protein)
- natc-1 (Protein MAK10 homolog)
- nmy-2 (Myosin-11)
- nop-1 (Pseudocleavage protein nop-1)
- nos-1 (Nanos-type domain-containing protein)
- nos-3 (Nanos-type domain-containing protein)
- npp-10 (Nuclear pore complex protein Nup98)
- npp-14 (Nuclear pore complex protein 14)
- npp-15 (Nuclear pore complex protein 15)
- npp-21 (TPR_MLP1_2 domain-containing protein)
- npp-3 (Nuclear Pore complex Protein)
- npp-6 (NUP160 middle TPR domain-containing protein)
- npp-9 (Nuclear Pore complex Protein)
- nse-4 (Non-structural maintenance of chromosomes element 4)
- ntl-2.2 (NOT2/NOT3/NOT5 C-terminal domain-containing protein)
- orc-1 (Origin recognition complex subunit 1)
- pash-1 (DRBM domain-containing protein)
- patr-1 (Protein PAT1 homolog 1)
- pgap-1 (GPI inositol-deacylase)
- plk-1 (Serine/threonine-protein kinase plk-1)
- pold-1 (DNA polymerase delta catalytic subunit)
- pole-1 (DNA polymerase epsilon catalytic subunit)
- puf-5 (Pumilio domain-containing protein 5)
- pup-2 (PAP-associated domain-containing protein)
- rcor-1 (REST corepressor rcor-1)
- rga-3 (Rho-GAP domain-containing protein)
- rnp-8 (RRM domain-containing protein)
- rnr-1 (Ribonucleoside-diphosphate reductase large subunit)
- rod-1 (Kinetochore-associated protein rod-1)
- rpn-2 (26S proteasome non-ATPase regulatory subunit 1)
- rrf-3 (RNA-directed RNA polymerase)
- rsa-2 (Regulator of spindle assembly protein 2)
- rtel-1 (Regulator of telomere elongation helicase 1 homolog)
- scc-1 (Sister chromatid cohesion protein 1)
- sel-10 (F-box/WD repeat-containing protein sel-10)
- sep-1 (Separin homolog sep-1)
- sin-3 (Paired amphipathic helix protein sin-3)
- slx-1 (Structure-specific endonuclease subunit SLX1 homolog)
- smc-4 (Structural maintenance of chromosomes protein 4)
- smgl-2 (ATP-dependent RNA helicase DHX34)
- spd-2 (Spindle-defective protein 2)
- spd-5 (Spindle-defective protein 5)
- spt-16 (FACT complex subunit spt-16)
- sqv-5 (Chondroitin sulfate synthase sqv-5;Hexosyltransferase)
- srgp-1 (Rho-GAP domain-containing protein)
- sun-1 (Sun domain-containing protein 1)
- T16G12.6 (Exportin-T)
- tbc-2 (PH domain-containing protein)
- tbcd-1 (Tubulin-specific chaperone D)
- tftc-3 (TPR_REGION domain-containing protein)
- tim-1 (Protein timeless homolog)
- tlk-1 (Protein kinase domain-containing protein;Serine/threonine-protein kinase tousled-like 1)
- uba-1 (E1 ubiquitin-activating enzyme)
- ubq-1 (Ubiquitin-related)
- ubr-5 (E3 ubiquitin-protein ligase UBR5)
- ufd-3 (PUL domain-containing protein;Ubiquitin fusion degradation protein 3 homolog)
- ulp-1 (Sentrin-specific protease)
- ulp-2 (Ubiquitin-like protease 2;Ubiquitin-like protease family profile domain-containing protein)
- usip-1 (U6 snRNA-specific terminal uridylyltransferase)
- wee-1.3 (Membrane-associated tyrosine- and threonine-specific cdc2-inhibitory kinase wee-1.3)
- wrn-1 (ATP-dependent helicase wrn-1)
- xpf-1 (DNA repair endonuclease XPF)
- Y57A10A.31 (RING-type domain-containing protein)
- zif-1 (Zinc finger-interacting factor 1)
- zwl-1 (Protein zwilch homolog)
- zyg-12 (Zygote defective protein 12)
- zyg-9 (Zygote defective protein 9)

Set: positive regulation of mitotic cell cycle (GO:0045931)
